regulation of triglyceride metabolic process
Homo sapiens, Harmonizome dataset GO Biological Process Annotations 2025

Any process that modulates the frequency, rate or extent of the chemical reactions and pathways involving triglyceride, any triester of glycerol. (Gene Ontology, GO_0090207)

Link: http://amigo.geneontology.org/amigo/term/GO:0090207
Set type: biological process
Association: gene-biological process associations from curated gene annotations
Measurement: association by literature curation

Genes (7):
- GNB3 (G protein subunit beta 3)
- MBOAT7 (membrane bound acylglycerophosphatidylinositol O-acyltransferase MBOAT7)
- CIDEC (cell death inducing DFFA like effector c)
- PANK2 (pantothenate kinase 2)
- C3 (complement C3)
- SREBF1 (sterol regulatory element binding transcription factor 1)
- CIDEB (cell death inducing DFFA like effector b)
